Organism: Homo sapiens
Source: miEAA, NPInter mature

microRNAs (37):
hsa-miR-1264, hsa-miR-1281, hsa-miR-1284, hsa-miR-129-2-3p, hsa-miR-132-3p, hsa-miR-134-5p, hsa-miR-147a, hsa-miR-15a-3p, hsa-miR-182-3p, hsa-miR-19a-3p, hsa-miR-19b-1-5p, hsa-miR-19b-2-5p, hsa-miR-203a-3p, hsa-miR-2052, hsa-miR-2113, hsa-miR-3118, hsa-miR-3119, hsa-miR-335-3p, hsa-miR-4268, hsa-miR-4274, hsa-miR-4279, hsa-miR-4307, hsa-miR-4328, hsa-miR-488-3p, hsa-miR-501-3p,
hsa-miR-511-5p, hsa-miR-520d-3p, hsa-miR-522-3p, hsa-miR-524-3p, hsa-miR-545-3p, hsa-miR-561-3p, hsa-miR-581, hsa-miR-590-3p, hsa-miR-599, hsa-miR-600, hsa-miR-609, hsa-miR-924

microRNA set: GNAO1
